Organism: Homo sapiens
Source: miEAA, miRTarBase mature

microRNAs (3):
hsa-miR-203b-3p hsa-miR-335-5p hsa-miR-7158-3p

microRNA set: CACNA2D4
